GO term: transducin-mediated opsin signaling pathway
Species: Bos taurus
Database: Gene Ontology annotations
Description: A G protein-coupled receptor signaling pathway that starts with an opsin molecule being activated by a photon. Opsins include rhodopsin and others visual receptors bind heterotrimeric transducin G proteins upon activation. Activated transducin alpha-subunit activates cGMP phosphodiesterase, which breaks down cGMP. The decrease in cGMP concentration leads to closure of cGMP-gated (CNG) channels, blockage of Na+ influx, and hyperpolarization of photoreceptor plasma membrane, leading to transmission of signal through synapses. The signal is terminated by phosphorylation of the C-terminal tail of rhodopsin by rhodopsin kinase to allow arrestin to bind and block G protein binding. Typical examples are rhabdomeric photoreceptors in the eyes of deuterostomes.
Identifier: GO:0141190
Synonyms: cGMP-mediated opsin signaling pathway; ciliary opsin-mediated signaling pathway; cyclic-GMP-mediated opsin signaling pathway; cyclic-nucleotide-mediated opsin signaling pathway; Gt-mediated opsin signaling pathway
Parent terms: is a G protein-coupled opsin signaling pathway
Aspect: biological process
Evidence codes: IDA direct assay; IEA electronic annotation; IMP mutant phenotype

Genes annotated directly (4):
- PDE6C (phosphodiesterase 6C): involved in, IEA
- GNAT1 (G protein subunit alpha transducin 1): involved in, IDA PMID:31300275; IMP PMID:33007200
- GNAT2 (G protein subunit alpha transducin 2): involved in, IEA
- RHO (rhodopsin): involved in, IDA PMID:31300275
